Organism: Candida tropicalis MYA-3404
Source: Gene Ontology annotations
Aspect: biological process
Evidence codes: IEA electronic annotation

Genes annotated directly (1):
- PRA1 (Pra1p): acts upstream of or within, IEA

GO term: leukocyte cell-cell adhesion
The attachment of a leukocyte to another cell via adhesion molecules.
Identifier: GO:0007159
Synonyms: leukocyte adhesion; leukocyte cell adhesion
Parent terms: is a cell-cell adhesion
